Organism: Rattus norvegicus
Source: Rat Genome Database disease ontology annotations
Evidence codes: ISO sequence orthology

Genes annotated directly (1):
- Slc30a2 (solute carrier family 30 member 2): ISO from OMIM; ISO from CTD PMID:17065149; ISO from ClinVar PMID:24456035

Disease: Neonatal Zinc Deficiency due to Low Breast Milk Zinc
Identifier: DOID:9003336
Synonyms: TNZD; transient neonatal zinc deficiency
Parent terms: is a Zinc Deficiency; is a Growth Disorders
